Organism: Homo sapiens
Source: miEAA, miRPathDB GO Biological process mature

microRNAs (2):
- hsa-miR-152-3p
- hsa-miR-205-5p

microRNA set: ganglioside metabolic process
